GO term: arterial endothelial cell fate commitment
Species: Danio rerio
Database: Gene Ontology annotations
Description: The commitment of a cell to an arterial endothelial cell fate and its capacity to differentiate into an arterial endothelial cell.
Identifier: GO:0060844
Parent terms: is a blood vessel endothelial cell fate commitment; part of arterial endothelial cell differentiation
Aspect: biological process
Evidence codes: IMP mutant phenotype

Genes annotated directly (2):
- ezh1 (enhancer of zeste 1 polycomb repressive complex 2 subunit): acts upstream of or within, IMP PMID:34143974
- smo (smoothened, frizzled class receptor): acts upstream of or within, IMP PMID:20193674
